GO term: O-phospho-L-serine:2-oxoglutarate transaminase activity
Species: Xenopus laevis
Database: Gene Ontology annotations
Description: Catalysis of the reaction: O-phospho-L-serine + 2-oxoglutarate = 3-phosphonooxypyruvate + L-glutamate.
Identifier: GO:0004648
Synonyms: O-phospho-L-serine:2-oxoglutarate aminotransferase activity
Parent terms: is a transaminase activity
Aspect: molecular function
Evidence codes: IEA electronic annotation

Genes annotated directly (2):
- psat1.S (phosphoserine aminotransferase 1 S homeolog): enables, IEA
- psat1.L (phosphoserine aminotransferase 1 L homeolog): enables, IEA
